Cell type: Collecting Duct Intercalated Cell Type A, kidney
Species: Homo sapiens
Database: Human Reference Atlas ASCT+B tables
Located in: Collecting Duct
Organ: kidney
References: PMID:31249312, PMCID:PMC6597610; https://doi.org/10.1038/s41467-019-10861-2; PMID:31689386; https://doi.org/10.1016/j.devcel.2019.10.005; https://doi.org/10.1172/jci.insight.133267

Gene markers (5):
AQP6, KIT, SLC26A7, SLC4A1, TMEM213
